Gene set: RNA 3'-end processing (GO:0031123)
Species: Caenorhabditis elegans
Database: WormEnrichr library GO Biological Process GeneRIF Predicted zscore
Set type: genes predicted for the term from their co-expression with genes already linked to it

Genes (200):
ani-1, F26F2.7, fbxa-206, gon-4, hrpk-2, rict-1, C17G10.1, rgr-1, srgp-1, rec-1, dgk-4, gcn-2, bltp-2, smgl-2, F14H3.5, T11G6.5, dock-11, hmp-2, F41G3.6, snpc-4, ufd-3, sun-1, smc-4, C49F5.6, fcd-2,
pig-1, sftb-1, F46B6.5, npp-3, ZK524.4, tra-2, prp-8, snpc-1.4, mex-5, plk-1, C50F2.2, ZC53.1, daf-18, ztf-8, maco-1, hira-1, nasp-2, Y119C1A.1, aka-1, R05H10.3, F48A11.4, cfp-1, picd-1, mex-6, npp-14,
crml-1, rig-4, npp-8, him-1, trr-1, rcor-1, jmjd-2, F55A11.4, sumv-1, hsr-9, mes-1, vab-1, ama-1, dut-1, mut-7, isw-1, sinh-1, mbtr-1, npp-15, Y106G6H.6, rtel-1, mip-2, zif-1, ubr-5, C09D4.4,
Y24F12A.1, duo-3, unc-71, ints-2, pole-1, atm-1, F54B3.1, puf-7, M03D4.5, pold-1, xpo-1, usp-46, nfi-1, cdc-25.1, usip-1, famp-1, bath-34, lex-1, zyg-9, pcaf-1, C08F8.3, F45F2.10, fem-3, ythc-2, F55A12.5,
kin-18, F25G6.9, attf-3, athp-2, tftc-3, supr-1, R09A8.2, sin-3, npp-21, nmy-2, zyg-11, meg-1, rrf-3, apr-1, tcab-1, gld-3, tim-1, cpsf-1, gro-1, ppm-1.D, ZK688.5, daf-2, age-1, Y57A10A.4, unc-40,
tbx-36, trcs-2, sur-2, ztf-20, npp-10, pgap-1, F25B4.3, T16G12.6, spn-4, mask-1, puf-6, Y48G1C.8, gex-3, smc-3, imb-2, cpb-3, cip-2A, citk-2, mes-4, let-363, inpp-4B, F26G1.1, mcd-1, apc-17, let-765,
orc-1, brf-1, set-5, mre-11, sas-1, F55H2.7, R119.1, glp-1, kin-4, tbc-2, dcap-2, T26A5.6, npp-6, tbp-1, C50B6.3, wago-1, C18H2.2, C32D5.10, ergo-1, wdr-4, mdt-17, mtm-3, pqn-87, pash-1, lag-1,
npp-12, znf-236, Y79H2A.3, patr-1, K09E3.7, K06B9.4, picc-1, drp-1, rmh-1, apc-1, gldr-2, meg-2, usp28, dnj-5, gldi-3, ifet-1, inx-14, C50E3.5, him-17, aap-1, F23D12.2, met-2, ekl-5, depd-5, ints-7
